# spine apparatus (GO:0097444)

Organism: Mus musculus
Source: miEAA, GO Annotations indirect mature

microRNAs (13):
mmu-miR-125a-3p, mmu-miR-15a-5p, mmu-miR-17-5p, mmu-miR-181a-5p, mmu-miR-223-3p, mmu-miR-301b-3p, mmu-miR-339-3p, mmu-miR-466d-5p, mmu-miR-466i-5p, mmu-miR-466k, mmu-miR-466l-5p, mmu-miR-541-5p, mmu-miR-7b-5p
